cerebral palsy
Homo sapiens, Harmonizome dataset HPO Gene-Disease Associations

A brain disease that is caused by damage to the motor control centers of the developing brain during pregnancy, during childbirth or after birth, which affects muscle movement and balance. (Human Disease Ontology, DOID_1969)

Link: http://compbio.charite.de/hpoweb/showterm?id=HP:0100021
Set type: phenotype
Association: gene-phenotype associations by mapping disease genes to disease phenotypes
Measurement: association by data aggregation

Genes (14):
- AIP (AHR interacting HSP90 co-chaperone)
- ALAD (aminolevulinate dehydratase)
- CACNA1D (calcium voltage-gated channel subunit alpha1 D)
- DNASE1L3 (deoxyribonuclease 1L3)
- HFE (homeostatic iron regulator)
- HPGD (15-hydroxyprostaglandin dehydrogenase)
- IDH1 (isocitrate dehydrogenase (NADP(+)) 1)
- IDH2 (isocitrate dehydrogenase (NADP(+)) 2)
- IDUA (alpha-L-iduronidase)
- SCN4A (sodium voltage-gated channel alpha subunit 4)
- SLCO2A1 (solute carrier organic anion transporter family member 2A1)
- SMARCB1 (SWI/SNF related BAF chromatin remodeling complex subunit B1)
- UGT1A1 (UDP glucuronosyltransferase family 1 member A1)
- UROD (uroporphyrinogen decarboxylase)
